snRNA pseudouridine synthase activity
Schizosaccharomyces pombe, Gene Ontology annotations

Catalysis of the reaction: uridine in snRNA = pseudouridine in snRNA. Conversion of uridine in an snRNA molecule to pseudouridine by rotation of the C1'-N-1 glycosidic bond of uridine in RNA to a C1'-C5.

Identifier: GO:0106032
Parent terms: is a pseudouridine synthase activity; is a catalytic activity, acting on RNA
Aspect: molecular function
Evidence codes: EXP inferred from experiment; IEA electronic annotation; ISS sequence or structural similarity

Genes annotated directly (3):
- pus7 (pseudouridine synthase): enables, ISS; IEA
- pus1 (tRNA/U2 snRNA pseudouridine synthase Lsp1): enables, EXP (part of snRNA pseudouridine synthesis) PMID:28432181; ISS; IEA
- cbf5 (pseudouridylate synthase Cbf5): enables, ISS; IEA
